positive regulation of chemotaxis
Dictyostelium discoideum, Gene Ontology annotations

Any process that activates or increases the frequency, rate or extent of the directed movement of a motile cell or organism in response to a specific chemical concentration gradient.

Identifier: GO:0050921
Synonyms: up regulation of chemotaxis; up-regulation of chemotaxis; upregulation of chemotaxis
Parent terms: is a positive regulation of response to external stimulus; is a positive regulation of locomotion; is a regulation of chemotaxis
Regulates: positively regulates chemotaxis
Child terms with annotated genes: positive regulation of positive chemotaxis (8)
Aspect: biological process
Evidence codes: IMP mutant phenotype

Genes annotated directly (1):
- rckA (RGS domain-containing protein): acts upstream of or within, IMP PMID:12686622

Further genes annotated to more specific terms (8):
calA DDB_G0292036 dhkC rapC rasC rasG rdeA regA
